Organism: Homo sapiens
Source: Harmonizome dataset GO Biological Process Annotations 2025
Set type: biological process
Association: gene-biological process associations from curated gene annotations
Measurement: association by literature curation

Genes (9):
SLC41A2, SLC11A1, SLC39A8, TMEM165, ATP2C2, ATP2C1, SLC30A10, SLC39A14, SLC11A2

Set: manganese ion transport
The directed movement of manganese (Mn) ions into, out of or within a cell, or between cells, by means of some agent such as a transporter or pore. (Gene Ontology, GO_0006828)
Link: http://amigo.geneontology.org/amigo/term/GO:0006828
